# protein-cysteine S-palmitoyltransferase activity (GO:0019706)

Organism: Mus musculus
Source: miEAA, GO Annotations indirect mature

microRNAs (54):
- mmu-miR-450b-3p
- mmu-miR-758-3p
- mmu-miR-7a-2-3p
- mmu-miR-155-5p
- mmu-miR-3064-5p
- mmu-miR-10b-5p
- mmu-miR-574-5p
- mmu-miR-425-5p
- mmu-miR-340-5p
- mmu-miR-493-3p
- mmu-miR-804
- mmu-miR-1195
- mmu-miR-10a-5p
- mmu-miR-301b-3p
- mmu-miR-3082-5p
- mmu-miR-362-3p
- mmu-miR-129-1-3p
- mmu-miR-7a-1-3p
- mmu-miR-3085-3p
- mmu-miR-7b-5p
- mmu-miR-706
- mmu-let-7b-5p
- mmu-miR-149-5p
- mmu-miR-760-3p
- mmu-miR-3089-5p
- mmu-miR-466g
- mmu-miR-34b-5p
- mmu-miR-129-2-3p
- mmu-miR-181a-5p
- mmu-miR-5135
- mmu-miR-335-3p
- mmu-miR-129-5p
- mmu-miR-1896
- mmu-miR-329-3p
- mmu-miR-9-5p
- mmu-miR-339-5p
- mmu-miR-26a-5p
- mmu-miR-1199-5p
- mmu-miR-1892
- mmu-miR-30e-5p
- mmu-miR-377-3p
- mmu-miR-139-5p
- mmu-miR-3100-5p
- mmu-miR-3104-3p
- mmu-miR-342-3p
- mmu-miR-665-3p
- mmu-miR-3094-5p
- mmu-miR-376c-3p
- mmu-miR-883a-5p
- mmu-miR-298-5p
- mmu-miR-15a-5p
- mmu-miR-136-5p
- mmu-miR-212-5p
- mmu-miR-709
